GO term: vacuolar proton-transporting V-type ATPase, V0 domain
Species: Arabidopsis thaliana
Database: Gene Ontology annotations
Description: The V0 domain of a proton-transporting V-type ATPase found in the vacuolar membrane.
Identifier: GO:0000220
Synonyms: vacuolar hydrogen ion-transporting ATPase V0 domain
Parent terms: is a proton-transporting V-type ATPase, V0 domain; part of vacuolar proton-transporting V-type ATPase complex
Aspect: cellular component
Evidence codes: IBA biological aspect of ancestor; IEA electronic annotation; ISS sequence or structural similarity

Genes annotated directly (6):
- VHA-A1 (vacuolar proton ATPase A1): part of, IEA
- AT4G26710 (ATPase, V0 complex, subunit E): part of, IBA
- VHA-A3 (vacuolar proton ATPase A3): part of, IEA
- AVA-P2 (ATPase, F0/V0 complex, subunit C protein): part of, ISS PMID:7579175
- AT5G55290 (ATPase, V0 complex, subunit E): part of, IBA
- VHA-A2 (vacuolar proton ATPase A2): part of, IEA
